# positive regulation of mitochondrial translation (GO:0070131)

Organism: Saccharomyces cerevisiae
Source: YeastEnrichr library GO Biological Process 2018
Set type: genes annotated to a Gene Ontology biological process

Genes (15):
ATP22, CBP6, PET122, PET111, MBA1, PET54, CBS1, CBS2, PET494, PAN5, MSS51, CBP3, MAM33, PET309, MDM38
